# pgdh

Organism: Homo sapiens
Source: Harmonizome dataset GeneRIF Biological Term Annotations
Set type: biological term
Association: gene-biological term associations from literature-supported statements describing functions of genes
Measurement: association by literature curation

Genes (8):
HPGD, PTGS2, CRHR1, CGB5, NEWENTRY, PGR, NR3C1, CRHR2
